GO0030183 b cell differentiation
Mus musculus, miEAA, miRWalk GO mature

microRNAs (24):
- mmu-miR-124-3p
- mmu-miR-150-5p
- mmu-miR-155-5p
- mmu-miR-15a-5p
- mmu-miR-16-5p
- mmu-miR-17-5p
- mmu-miR-181a-1-3p
- mmu-miR-181a-5p
- mmu-miR-195a-5p
- mmu-miR-210-3p
- mmu-miR-26a-5p
- mmu-miR-297a-5p
- mmu-mir-29a
- mmu-miR-30e-5p
- mmu-miR-340-5p
- mmu-miR-34a-5p
- mmu-miR-34c-5p
- mmu-miR-375-3p
- mmu-miR-425-5p
- mmu-miR-449a-5p
- mmu-miR-495-3p
- mmu-miR-497a-5p
- mmu-miR-503-5p
- mmu-miR-9-5p
